Organism: Saccharomyces cerevisiae S288C
Source: Gene Ontology annotations
Aspect: molecular function
Evidence codes: EXP inferred from experiment; IBA biological aspect of ancestor; IEA electronic annotation; IMP mutant phenotype; ISS sequence or structural similarity; RCA reviewed computational analysis

Genes annotated directly (1):
- ILV3: enables, IMP PMID:14124940; EXP PMID:20008079; EXP PMID:27532773; IEA; 6 more

GO term: dihydroxy-acid dehydratase activity
Catalysis of the reaction: (2R)-2,3-dihydroxy-3-methylbutanoate = 3-methyl-2-oxobutanoate + H2O.
Identifier: GO:0004160
Parent terms: is a hydro-lyase activity
